# GO0050715 positive regulation of cytokine secretion

Organism: Mus musculus
Source: miEAA, miRWalk GO mature

microRNAs (16):
mmu-miR-26a-5p, mmu-miR-149-5p, mmu-miR-301b-3p, mmu-miR-15a-5p, mmu-miR-298-5p, mmu-miR-7b-5p, mmu-miR-19b-3p, mmu-miR-125b-5p, mmu-miR-16-5p, mmu-miR-181a-5p, mmu-miR-34b-5p, mmu-miR-136-5p, mmu-mir-483, mmu-miR-124-3p, mmu-miR-351-5p, mmu-miR-466l-3p
